# Echinacoside

Organism: Homo sapiens
Source: Probes & Drugs

Targets (7):
- ALDH1A1 (aldehyde dehydrogenase 1 family member A1): biochemical pActivity 4.65
- ALOX15 (arachidonate 15-lipoxygenase): biochemical pActivity 6.3
- AR (androgen receptor): agonist
- CYP3A4 (cytochrome P450 family 3 subfamily A member 4): biochemical pActivity 5.1
- GHSR (growth hormone secretagogue receptor): agonist
- HSD17B10 (hydroxysteroid 17-beta dehydrogenase 10): biochemical pActivity 6.35
- MAPK1 (mitogen-activated protein kinase 1): biochemical pActivity 4.5
